Organism: Homo sapiens
Source: Enrichr library PhenGenI Association 2021
Set type: genes mapped to variants associated with a trait
Resource: https://www.ncbi.nlm.nih.gov/gap/phegeni

Genes (12):
- AGFG2 (ArfGAP with FG repeats 2)
- ARPC1A (actin related protein 2/3 complex subunit 1A)
- AZGP1 (alpha-2-glycoprotein 1, zinc-binding)
- CASTOR3P (CASTOR family member 3, pseudogene)
- CYP3A4 (cytochrome P450 family 3 subfamily A member 4)
- CYP3A43 (cytochrome P450 family 3 subfamily A member 43)
- CYP3A7-CYP3A51P (CYP3A7-CYP3A51P readthrough)
- GJC3 (gap junction protein gamma 3)
- NYAP1 (neuronal tyrosine phosphorylated phosphoinositide-3-kinase adaptor 1)
- SLCO1A2 (solute carrier organic anion transporter family member 1A2)
- SLCO1B1 (solute carrier organic anion transporter family member 1B1)
- UGT2B7 (UDP glucuronosyltransferase family 2 member B7)

Gene list: Ticagrelor
